# centriole assembly (GO:0098534)

Organism: Danio rerio
Source: FishEnrichr library GO Biological Process GeneRIF Predicted zscore
Set type: genes predicted for the term from their co-expression with genes already linked to it

Genes (110):
cdt1, esco2, dnaaf4, gspt1l, tmem67, cdk1, llgl1, pak4, hcfc1a, daw1, elavl2, ccnb1, kif11, ninl, sox19b, ccnb2, ift54, cdh1, chd8, aldh1a2, cep72, uhrf1, kif17, dmrt1, ddx4,
dnmt1, ruvbl1, sycp1, cdk2, cenpw, piwil2, odad3, lnx2b, gtpbp3, micall2a, cetn4, cfap53, slc16a3b, ift88, top2a, prpf8, ift56, pgr, ssrp1a, ncln, gdf3, ttk, aspm, nusap1, cdc25b,
unga, ctsba, aurkb, aurka, ofd1, micall2b, ruvbl2, mkks, cnot8, tor1, ttll3, rarab, racgap1, ahctf1, dzip1l, foxj1a, slc2a10, hells, slc25a25a, cfap298, jmjd6, buc, tnpo2a, rac1a, cdkl1,
rbpja, tbp, gsdf, ahi1, mid1ip1l, drc4, brca2, casp2, bmp15, ccne1, ncapd2, cftr, plk1, cyp11a1.1, ror2, anln, irag2, wee1, mylipa, stk36, ehd1b, asz1, ca15b, cdc14aa, ncaph,
prmt6, caprin2, dtl, bmb, hmmr, ddx39ab, epcam, cnpy1, ctnna1, lmo7b
